Organism: Drosophila melanogaster
Source: Alliance of Genome Resources disease annotations
Evidence codes: IEA electronic annotation

Associated genes (8):
- Ae2 (Anion exchanger 2): implicated via orthology, IEA based on SLC4A2 (Hsa)
- arr (arrow): implicated via orthology, IEA based on LRP6 (Hsa)
- CAH1 (Carbonic anhydrase 1): implicated via orthology, IEA based on CA2 (Hsa)
- ClC-b (Chloride channel-b): implicated via orthology, IEA based on clcn7 (Dre)
- ClC-c (Chloride channel-c): implicated via orthology, IEA based on GEF1 (Sce)
- Lrrk (Leucine-rich repeat kinase): implicated via orthology, IEA based on Lrrk1 (Mmu)
- Mitf (mitf): implicated via orthology, IEA based on Mitf (Mmu)
- Plekhm1 (Pleckstrin homology and RUN domain containing M1): implicated via orthology, IEA based on PLEKHM1 (Hsa)

Further genes annotated to more specific terms (7):
CG14969 key Vha100-1 Vha100-2 Vha100-3 Vha100-4 Vha100-5

Disease: osteopetrosis
An osteosclerosis that has material basis in lack of bone resorption which results in abnormally hard and brittle bones.
Identifier: DOID:13533
Synonyms: Albers Schoenberg disease; Albers Schonberg Disease; Albers Schönberg disease; Congenital Osteopetrosis; marble bone; Marble Bone Disease
Parent terms: is a osteosclerosis
Child terms with annotated genes: Worth syndrome (1); ectodermal dysplasia and immunodeficiency 1 (1); autosomal dominant osteopetrosis 1 (1); autosomal dominant osteopetrosis 2 (1); autosomal recessive osteopetrosis 5 (1); autosomal recessive osteopetrosis 3 (1); autosomal recessive osteopetrosis 1 (5); autosomal recessive osteopetrosis 4 (1); autosomal recessive osteopetrosis 6 (1)
